Kinase: TESK2 (testis associated actin remodelling kinase 2)
Species: Homo sapiens
Database: KEA3, PhosphoNetworks.rawKSI library
Content: substrates found on protein microarrays (PhosphoNetworks)

Substrates (34):
FGR, ANKRD1, CHEK1, LIG1, PCNP, MT-CO1, RIPK3, PKNOX1, PINX1, E2F7, GPBP1L1, PRKACA, TRIM24, PPP2R1B, NUP107, CD99L2, KLHDC4, OTUD7B, MRPL46, ZNF626, CSTF2T, RUVBL1, POLK, EIF4A2, ZYX,
METTL14, TERF2IP, MAGEB6, MAGEA12, NUP133, MTA1, XRCC4, RPS6KA2, PER1
